microRNA set: regulation of bicellular tight junction assembly (GO:2000810)
Species: Homo sapiens
Database: miEAA, GO Annotations indirect mature

microRNAs (172):
hsa-let-7b-5p, hsa-miR-1-3p, hsa-miR-103a-3p, hsa-miR-105-5p, hsa-miR-107, hsa-miR-1238-3p, hsa-miR-124-3p, hsa-miR-128-1-5p, hsa-miR-128-3p, hsa-miR-1287-5p, hsa-miR-1289, hsa-miR-1343-3p, hsa-miR-137-3p, hsa-miR-138-5p, hsa-miR-145-5p, hsa-miR-148b-3p, hsa-miR-153-3p, hsa-miR-155-5p, hsa-miR-17-5p, hsa-miR-181a-2-3p, hsa-miR-181a-5p, hsa-miR-181b-5p, hsa-miR-182-5p, hsa-miR-183-5p, hsa-miR-18a-3p,
hsa-miR-193b-5p, hsa-miR-194-5p, hsa-miR-196b-5p, hsa-miR-199a-5p, hsa-miR-203a-3p, hsa-miR-204-3p, hsa-miR-204-5p, hsa-miR-211-3p, hsa-miR-211-5p, hsa-miR-212-3p, hsa-miR-212-5p, hsa-miR-216b-5p, hsa-miR-218-5p, hsa-miR-22-3p, hsa-miR-224-3p, hsa-miR-24-3p, hsa-miR-25-3p, hsa-miR-26a-1-3p, hsa-miR-26a-2-3p, hsa-miR-26b-5p, hsa-miR-27a-3p, hsa-miR-30a-5p, hsa-miR-30b-5p, hsa-miR-30c-2-3p, hsa-miR-30c-5p,
hsa-miR-30d-5p, hsa-miR-30e-5p, hsa-miR-3135b, hsa-miR-3150b-3p, hsa-miR-3170, hsa-miR-3179, hsa-miR-3198, hsa-miR-32-5p, hsa-miR-3202, hsa-miR-324-3p, hsa-miR-324-5p, hsa-miR-331-3p, hsa-miR-335-5p, hsa-miR-342-3p, hsa-miR-34a-5p, hsa-miR-34b-3p, hsa-miR-34c-5p, hsa-miR-3613-5p, hsa-miR-363-3p, hsa-miR-365a-3p, hsa-miR-367-3p, hsa-miR-3675-3p, hsa-miR-3690, hsa-miR-3692-5p, hsa-miR-376a-3p,
hsa-miR-376c-3p, hsa-miR-377-3p, hsa-miR-379-3p, hsa-miR-383-3p, hsa-miR-3938, hsa-miR-410-3p, hsa-miR-411-3p, hsa-miR-4254, hsa-miR-4270, hsa-miR-4287, hsa-miR-4294, hsa-miR-4309, hsa-miR-432-5p, hsa-miR-4325, hsa-miR-4432, hsa-miR-4434, hsa-miR-4438, hsa-miR-4441, hsa-miR-4444, hsa-miR-4469, hsa-miR-4516, hsa-miR-451b, hsa-miR-4531, hsa-miR-455-3p, hsa-miR-4646-5p,
hsa-miR-4668-5p, hsa-miR-4685-3p, hsa-miR-4691-5p, hsa-miR-4696, hsa-miR-4731-3p, hsa-miR-4731-5p, hsa-miR-4747-5p, hsa-miR-4784, hsa-miR-4799-5p, hsa-miR-4801, hsa-miR-486-5p, hsa-miR-489-3p, hsa-miR-493-3p, hsa-miR-497-3p, hsa-miR-506-3p, hsa-miR-5196-5p, hsa-miR-522-3p, hsa-miR-545-3p, hsa-miR-548ac, hsa-miR-548ae-3p, hsa-miR-548ah-3p, hsa-miR-548aj-3p, hsa-miR-548am-3p, hsa-miR-548aq-3p, hsa-miR-548bb-3p,
hsa-miR-548c-3p, hsa-miR-548d-3p, hsa-miR-548e-5p, hsa-miR-548h-3p, hsa-miR-548j-3p, hsa-miR-548x-3p, hsa-miR-548z, hsa-miR-5582-3p, hsa-miR-5584-5p, hsa-miR-5589-5p, hsa-miR-570-3p, hsa-miR-5700, hsa-miR-5701, hsa-miR-5702, hsa-miR-5703, hsa-miR-582-3p, hsa-miR-615-3p, hsa-miR-630, hsa-miR-6499-3p, hsa-miR-6509-3p, hsa-miR-6512-5p, hsa-miR-6516-5p, hsa-miR-670-3p, hsa-miR-6731-3p, hsa-miR-6749-3p,
hsa-miR-6754-5p, hsa-miR-6783-3p, hsa-miR-6792-3p, hsa-miR-6807-5p, hsa-miR-6825-5p, hsa-miR-6832-3p, hsa-miR-6849-3p, hsa-miR-6855-5p, hsa-miR-6872-3p, hsa-miR-7106-5p, hsa-miR-7151-3p, hsa-miR-7155-5p, hsa-miR-744-5p, hsa-miR-765, hsa-miR-7703, hsa-miR-802, hsa-miR-8485, hsa-miR-9-5p, hsa-miR-924, hsa-miR-92a-3p, hsa-miR-92b-3p, hsa-miR-96-5p
